# neurexin family protein binding

Organism: Homo sapiens
Source: Gene Ontology annotations
Aspect: molecular function
Evidence codes: IBA biological aspect of ancestor; IDA direct assay; IEA electronic annotation; IPI physical interaction; ISS sequence or structural similarity; NAS non-traceable author statement

Binding to a neurexin, a synaptic cell surface protein related to latrotoxin receptor, laminin and agrin. Neurexins act as cell recognition molecules at nerve terminals.

Genes annotated directly (11):
- SYTL1 (synaptotagmin like 1): enables, ISS; IBA
- NLGN4X (neuroligin 4 X-linked): enables, IPI with UniProtKB:Q63373 PMID:18093521; IDA PMID:19726642; IEA
- CPE (carboxypeptidase E): enables, IPI with CNTNAP2 PMID:19166515
- SYTL5 (synaptotagmin like 5): enables, IBA
- SYTL2 (synaptotagmin like 2): enables, ISS; IBA
- SYTL4 (synaptotagmin like 4): enables, ISS; IBA; IEA
- SYTL3 (synaptotagmin like 3): enables, IBA; IEA
- NLGN1 (neuroligin 1): enables, NAS (occurs in synapse; occurs in extracellular region) PMID:14522992; IEA; ISS; ISS (part of cellular response to calcium ion)
- CLSTN3 (calsyntenin 3): enables, IDA PMID:33101212; ISS
- NLGN2 (neuroligin 2): enables, NAS PMID:10892652; IEA; ISS
- NLGN3 (neuroligin 3): enables, IEA; IBA; ISS PMID:15152050

Genes annotated directly: enables, IEA (5):
- CA10 (carbonic anhydrase 10 (inactive))
- CA11 (carbonic anhydrase 11 (inactive))
- CASK (calcium/calmodulin dependent serine protein kinase)
- LRRTM2 (leucine rich repeat transmembrane neuronal 2)
- NLGN4Y (neuroligin 4 Y-linked)

Identifier: GO:0042043
Parent terms: is a signaling receptor binding
